Set: PMC10354099-41392 2023 1487 MOESM6 ESM.xlsx-Table S5 DEG List-shATF1 UP
Species: Homo sapiens
Database: Enrichr library Rummagene signatures
Study: PMC10354099
Set type: gene sets mined from supplementary tables of open-access papers
Resource: https://rummagene.com/

Labelled up (221):
ABCA1 ABCA3 ABCC3 ABTB2 ACVRL1 ADAMTS17 ADAMTS9 ADGRF5 AGR2 AHNAK2 ALDH3B1 AMMECR1 AMT APOL1 APOL2 APOL3 APOL4 APOL6 AQP3 ARSG ASIC3 ASPHD1 ATOH8 ATP8A1 B3GNT3
BAMBI BBS12 BFSP1 BMP1 CABLES1 CALCOCO1 CBLN3 CCDC78 CD302 CDH11 CGNL1 CLBA1 CLIC3 COBL COL1A1 COL5A2 CPEB3 CRELD1 CSF1 CTSD DEPTOR DHX58 DNAH2 DNAJB9 DYSF
ENDOV ENPP2 ENTPD7 ERCC6 ERI2 ETFRF1 FBN1 FBXL13 FBXL8 FGGY FMOD FN1 FOXO4 GALNS GALNT10 GALNT5 GBP1 GBP2 GBP3 GPR153 GPR158 GPR37 GRAMD2B H2AC4 H2AC8
H2BC5 HBP1 HCN2 HOMEZ HSF4 HSPG2 ID2 IDUA IFI44L IFIH1 IFITM10 IGFBP1 IGFBP6 IL18BP INPP5D INSIG1 JAG2 JUP KALRN KAZALD1 KIAA1217 L3HYPDH LAMA4 LAMB2 LIPA
LIPG LMNTD2 LONRF3 LRRC27 LURAP1L MEGF6 MEIS1 MEIS3 MEIS3P1 MEIS3P2 MEX3B MFGE8 MLPH MTMR3 MUC5B MVP MX1 MX2 MXRA8 MYH15 MYOM3 MZF1 NAV1 NEBL NFKBIZ
NMNAT2 NOXA1 NPDC1 NPEPL1 NPTXR NRP1 NTN4 OAS1 OBSCN OSBPL7 P2RX6 PAFAH2 PAQR6 PARP10 PARP14 PARP9 PCDH7 PCMTD1 PIK3R3 PKIB PLA2G6 PLAT PLEKHA7 PLEKHH1 PLPP3
PLXDC2 PNPLA3 PNRC1 PROS1 PSMB9 PSTK PTPRS RAB27B RAB43 RMDN2 RNF103 RSPH3 RUFY3 SAMD9L SARDH SATB1 SBK3 SCN2A SELENOM SEMA3A SEMA3C SEZ6L2 SGPP2 SHFL SIGIRR
SLAMF7 SLC16A5 SLC24A1 SLC25A45 SLC25A53 SLC27A3 SLC49A3 SLC67A1 SLFN5 SMIM14 SNCG SPDEF SPRED3 SPTBN5 SREBF1 STK32A SULT1C2 SYT17 SYTL2 TCP11L2 TENT5A TLR3 TM7SF2 TMEM135 TMEM150A
TMEM184A TMEM231 TMEM63C TMTC1 TNFRSF14 TNS4 TOM1 TRANK1 TRPM4 TTLL3 ULBP1 ULBP2 ULBP3 VSTM2L WIPI1 WNK3 WNT5A YPEL2 ZNF341 ZNF397 ZNF467
